PAX9 (paired box 9)
Homo sapiens, ChEA3 tissue library, urinary

Content: genes co-expressed with the factor in samples of this tissue

Co-expressed genes (300):
FAM25BP, FBXW10B, FAM25A, DCST1, FAM25G, CLCA3P, MUC22, FTH1P11, CERS6, PSPC1P1, ZNF57, IMPA1P1, KRT18P34, NUTF2P2, PYY2, AC103563.4, CDRT15, OR5BA1P, MALL, RP11-392E22.5, AC073135.8, CICP6, ANKRD18EP, HNRNPA1P7, RP11-475I24.9,
SCAMP1, ZNF839, ST3GAL1P1, CDIPTOSP, UCHL3, FAM91A1, P2RY1, TMEM102, TMEM191B, AC010642.2, FSIP1, DFFBP1, RP11-1223D19.2, MRPL42P4, RP11-27I1.4, AGAP7P, RP11-690I21.3, RP11-10K17.3, CDRT15P1, RP13-210D15.9, AL450992.6, RP1-172N19.1, VENTXP6, RP11-104G3.2, AC007228.8,
XXBAC-BPG32J3.20, POLDIP2, NDUFV2P1, RAB40AL, RP11-204M4.2, CCDC175, OOSP1, CLDN34, RP11-213G2.1, RP11-723O4.3, RP11-702H23.2, GRIFIN, CTD-2116N17.1, OR2A42, RP13-210D15.4, AKR1C8, ENPP7P3, ANXA8L1, RIOX1, AC007389.1, RP11-262H14.11, ENPP7P7, PDXDC1, CCDC179, RPL7P60,
RP11-214K3.25, ALX3, RP11-111F5.5, WHR1B, AC073464.7, FAM86B2, SAA2-SAA4, PDZK1P1, ZBTB45P1, CFAP99, RP11-83J16.3, BCRP1, RP11-260N14.1, RP11-645C24.4, HSD17B3, BEND3P3, RP11-343C2.7, GLYCAM1, TRPC5OS, RP11-986G18.3, RP11-50E11.2, RP11-146B14.1, RP3-511B24.5, CLEC20A, LA16C-60H5.7,
CATSPERZ, KLF17P2, RP11-134E15.1, RP11-322N21.2, OR6E1P, RP11-955H22.2, KRT128P, PAGE5, ALG10, TRIM26BP, RP11-502M1.1, RP5-1061H20.3, CD101, CERS3, ETDB, RAET1L, PDPK1, PTP4A1P6, ESRRAP2, HMGN2P36, RP11-211N8.3, RP11-100G15.12, RP11-119J18.1, RP1-131F15.2, ANKRD62P1,
RP11-456J20.1, C1QTNF9B, MT1DP, RP1-172H20.4, KRT18P12, LMO7DN, CTD-2302A16.2, RP11-522B15.6, NIPA2P1, FAM187A, RP11-23J9.3, CYSRT1, ANTXRL, KIAA0040, RP11-346J10.2, DAQB-331I12.15, DEFA10P, UOX, LY6L, TUBA3E, CR848007.2, AC005041.11, ENDOU, AKR1C7P, CYP2G1P,
RP11-192I24.1, EEF1DP2, FAM86KP, SMIM2, LILRA3, GAPDHS, CCDC196, TMEM191A, SAA4, GUCY2EP, AC018735.1, FAM25EP, RP11-605P22.1, HMGN2P27, RP11-23J9.6, SLC25A52, HNRNPA1P62, ERICH6, RP11-73B2.6, OR4B2P, STRIP1, PPP1R9B, OR52V1P, ZNF705D, FAM86EP,
AC016700.4, BCRP4, PCBP2, CD177P1, OR6M3P, CTB-161M19.2, OFD1P6Y, ALG1L9P, RPS3AP34, RP11-265D19.6, RNF2P1, GS1-259H13.13, C11orf97, LRRC37A11P, TRBV11-1, AC213203.1, RP11-513O17.1, RP11-51F16.9, CYP4F32P, RP5-875O13.6, RP11-119D9.4, OR51K1P, RAET1G, RP11-141C7.5, ABCB1,
OVCA2, FBP2, LRRC37A6P, UBXN8, SLC25A1P5, OR3A3, TEN1, RP11-368M16.7, MGAT2, RP11-727A23.1, RPL13AP7, OR2A14, CYP4F29P, HAPSTR1, NBEAP3, IQCH, RP11-385J1.3, NUS1P2, RP11-343C2.9, PDPK2P, AC006116.20, PARG, OR2A25, YWHAEP7, MCFD2P1,
SUGT1P1, OR2A1, RP11-84A14.6, GLUD1P6, RP11-119F19.4, ACOT6, SLC30A5, PDZK1, C5orf67, BTNL10P, MRPL36, DGCR5, RPL23AP51, CTC-312O10.2, AMD1P1, NOL12, SYNJ2BP-COX16, DUXAP4, TSSK2, CTC-459F4.6, IL36RN, C14orf180, RP11-407P15.1, XX-FW81066F1.2, AC138028.1,
YTHDF3, RP11-96L14.7, RP11-307N16.6, VN1R40P, XXBAC-BPG181B23.6, RP11-215A19.2, RP11-157L3.6, RP4-803A2.2, RNASE3, ANKRD18CP, RP11-408E5.4, ST13P5, RP11-193F5.4, AC090958.5, DPPA2P4, TMEM265, RP3-391O22.3, GS1-114I9.3, RP11-79P5.3, RP11-392E22.9, NPPA, RP11-100G15.10, ELOA, PRSS51, CCND2P1,
RP11-618P13.1, RP5-937E21.8, TRGV3, RP11-641A6.8, HMGB1P35, TMED7-TICAM2, RP11-402P6.13, CMTM2, HNRNPCP2, OR2A5, MBLAC1, PGA5, RP11-12A20.13, BMS1P7, SCN3A, CYP4F25P, RP11-527L4.9, GJA9, AC004381.8, TUBB8P7, SCEL, RP3-369A17.2, CSNK1G1, NR2E3, TPRG1
